Organism: Gallus gallus
Source: Gene Ontology annotations
Aspect: biological process
Evidence codes: IBA biological aspect of ancestor; IEA electronic annotation

Genes annotated directly (4):
- LRIG1 (leucine rich repeats and immunoglobulin like domains 1): involved in, IEA
- LRIG2 (leucine rich repeats and immunoglobulin like domains 2): involved in, IEA
- LRIG3 (leucine rich repeats and immunoglobulin like domains 3): involved in, IEA
- TTC39C (tetratricopeptide repeat domain 39C): involved in, IBA

Further genes annotated to more specific terms (1):
OTOP1

GO term: otolith morphogenesis
The process in which the anatomical structures of an otolith are generated and organized.
Identifier: GO:0032474
Parent terms: is a embryonic morphogenesis; part of inner ear morphogenesis; part of otolith development
Child terms with annotated genes: otolith formation (1)
